Organism: Homo sapiens
Source: ChEA3 tissue library, muscle
Content: genes co-expressed with the factor in samples of this tissue

Co-expressed genes (300):
KMT2A, SETD2, NIPBL, NR2C2, CNOT1, SIN3A, LATS1, ZKSCAN8, PHIP, ZC3H11A, PHF3, DICER1, ARID2, NSD3, ZNF292, QSER1, PUM2, ANKRD17, MED13L, DMTF1, BPTF, MLLT10, NF1, KMT2E, TRIM33,
PBRM1, BRAF, TNKS, ALMS1, PDS5B, RBM26, KAT6A, MKLN1, POU2F1, ZBTB34, SON, USP34, EP300, ATF7IP, POGZ, DDX6, MON2, CHD9, C2CD5, SCAF11, ZBTB10, NSD1, DENND4C, PHC3, LRP6,
MYSM1, CDK13, WDFY3, NKTR, RSF1, DDX17, PRR14L, PIAS1, NFAT5, DCAF16, DENND11, NCOA2, HELZ, CEP95, OGA, CCNT1, RFX3, DMXL1, KMT2C, HECTD4, UBXN7, MARCHF6, TET2, SOS1, OGT,
SENP1, ZNF398, UTRN, KDM5A, AFF4, ATAD2B, SEC24B, ICE1, SENP6, WAPL, SMAD4, GATAD2B, PUM1, SF3B1, SYNRG, EMSY, RBM12B, SETD5, ZNF507, SPEN, ASH1L, LRBA, BLTP1, UBR5, HIPK1,
MAP3K2, UBN2, VPS54, RFX7, RNF169, PIKFYVE, CNOT6L, BRWD3, ATXN7, BDP1, MYCBP2, NHLRC2, RALGAPB, ANKHD1, HUWE1, ZMYM2, ZNF24, ZNF207, BOD1L1, NCOR1, PDS5A, CPLANE1, PPP6R3, TSHZ2, RSBN1,
AKAP11, EPC2, FAM120B, SUDS3, ATF2, CCNT2, ZNF148, PRRC2C, TRIP12, CHD8, KANSL1, LCOR, DCP2, ZNF318, WDR33, DUSP16, TCF4, ARHGAP5, CDK12, STAG1, TCF20, HEATR5B, RBM5, ARHGAP32, NUFIP2,
ZNF236, BTBD7, MBTD1, RNF19A, MYO9A, ZNF644, USP9X, MED13, CPSF6, ZNF652, SPG11, ARFGEF1, CHD6, ATRX, TENT2, RNF38, HMBOX1, ELK4, TNRC6B, PAN3, ZBED6, WDR27, KLF12, CHD2, GRK3,
PCF11, YLPM1, MSL2, NUP153, FAM117B, ZDHHC17, ATXN2, GSK3B, SMAD5, BRWD1, REST, RC3H1, TLK2, PNISR, FAM135A, XRN1, INO80D, CBL, ANO6, TPR, WNK1, U2SURP, CNTRL, ZFYVE16, ARID1B,
ZNF638, ZMYM4, SP3, ATG2B, MRTFB, PTBP2, ASXL2, ACVR2B, CDC42BPA, MAP3K1, SLK, ZFHX4, CRYBG3, CBX5, WAC, RAPGEF6, MGA, NPAT, KMT5B, SCAF8, WDR26, PRP4K, NHSL2, KDM3B, CTDSPL2,
HIVEP1, TCERG1, PBX1, MDM4, MAK, TASOR, TNRC6A, ZBTB37, TAF1, ITCH, BIRC6, GPBP1, MAGI3, TRRAP, SFSWAP, LCORL, ZNF521, TJP1, MTR, AHCTF1, RIMKLB, ZNF451, LIFR, GAPVD1, SREK1,
RLF, DIP2B, ZDBF2, TASOR2, ZNF12, CLOCK, RALGAPA1, BRD10, BAZ2B, AQR, RBL2, TET1, ERCC6L2, CILK1, TAOK1, SETDB1, NAA25, SBNO1, RUNX1T1, GOLGB1, TAS2R18P, CHD7, NBEA, ZFC3H1, RBM39,
FAT4, PPP1R12A, SMCHD1, ZNF704, MPHOSPH9, NFIA, BCLAF1, IREB2, PAXBP1, RBFOX2, PJA2, RP11-274B21.1, FCHO2, RANBP2, PTAR1, JMY, VPS13C, RBM33, ELF2, SEMA6A, PWWP2A, FNBP4, ARID4B, PRKDC, OTULIN

Transcription factor: SP1 (Sp1 transcription factor)
